# RPS28

Organism: Homo sapiens
Source: miEAA, NPInter mature

microRNAs (4):
- hsa-miR-125b-5p
- hsa-miR-25-3p
- hsa-miR-425-5p
- hsa-miR-542-3p
